Organism: Bos taurus
Source: Gene Ontology annotations
Aspect: biological process
Evidence codes: IBA biological aspect of ancestor; IEA electronic annotation; IMP mutant phenotype; ISS sequence or structural similarity

Genes annotated directly (8):
- ANXA1 (annexin A1): involved in, IEA; ISS
- CCL3 (chemokine (C-C motif) ligand 3): involved in, IEA; ISS
- COCH (cochlin): involved in, IEA; ISS
- DMTN (dematin actin binding protein): involved in, ISS; IEA
- ERMN (ermin): involved in, IEA; IBA
- MYO10 (myosin X): involved in, IMP PMID:15705568; IBA; IEA
- P2RY1 (purinergic receptor P2Y1): involved in, ISS; IEA
- TBCCD1 (TBCC domain containing 1): involved in, ISS; IEA

Genes annotated directly: involved in, IEA (25):
- ARHGAP18 (Rho GTPase activating protein 18)
- CCL11 (chemokine (C-C motif) ligand 11)
- CCL2 (chemokine (C-C motif) ligand 2)
- CSF1R (colony stimulating factor 1 receptor)
- DNMBP (dynamin binding protein)
- EPS8 (EGFR pathway substrate 8, signaling adaptor)
- F11R (F11 receptor)
- FGD1 (FYVE, RhoGEF and PH domain containing 1)
- HCK (HCK proto-oncogene, Src family tyrosine kinase)
- KDR (kinase insert domain receptor)
- MKLN1 (muskelin 1)
- NHERF1 (NHERF family PDZ scaffold protein 1)
- PALM (paralemmin)
- PALM2AKAP2 (PALM2 and AKAP2 fusion)
- PALM3 (paralemmin 3)
- PALMD (palmdelphin)
- PEAK3 (PEAK family member 3)
- PLXNB2 (plexin B2)
- POPDC1 (popeye domain cAMP effector 1)
- PTK2B (protein tyrosine kinase 2 beta)
- SEMA3E (semaphorin 3E)
- SEMA4A (semaphorin 4A)
- SEMA4D (semaphorin 4D)
- SYNE3 (spectrin repeat containing nuclear envelope family member 3)
- TAOK2 (TAO kinase 2)

Genes annotated directly: involved in, IBA (12):
CDC42EP1 CDC42EP4 CDC42EP5 EZR MYH10 PLXNB3 PLXND1 RAC1 RAC2 RDX RHOBTB1 RHOBTB2

Genes annotated directly: involved in, IBA; IEA (4):
- FAM171A1 (family with sequence similarity 171 member A1)
- MSN (moesin)
- CDC42EP2 (CDC42 effector protein 2)
- PLXNB1 (plexin B1)

Genes annotated directly: involved in, ISS (4):
BAIAP2, KIT, LPAR1, VIL1

Further genes annotated to more specific terms (4):
PARVA, PARVG, PARVB, SEPTIN7

GO term: regulation of cell shape
Any process that modulates the surface configuration of a cell.
Identifier: GO:0008360
Parent terms: is a regulation of cell morphogenesis; is a regulation of biological quality
Child terms with annotated genes: regulation of embryonic cell shape (1); establishment or maintenance of cell polarity regulating cell shape (3)
